Organism: Mus musculus
Source: Gene Ontology annotations
Aspect: biological process
Evidence codes: IEA electronic annotation; IEP expression pattern; IMP mutant phenotype; ISO sequence orthology

Genes annotated directly (5):
- Ifnb1 (interferon beta 1, fibroblast): involved in, IEP PMID:18596219; IEA
- Nfkb1 (nuclear factor of kappa light polypeptide gene enhancer in B cells 1, p105): acts upstream of or within, IMP PMID:24114535
- P2rx7 (purinergic receptor P2X, ligand-gated ion channel, 7): acts upstream of or within, IMP PMID:24114535
- Pde12 (phosphodiesterase 12): involved in, IEA; ISO
- Riok3 (RIO kinase 3): involved in, IEA; ISO

Further genes annotated to more specific terms (23):
- Camp (cathelicidin antimicrobial peptide)
- Cgas (cyclic GMP-AMP synthase)
- Dhx9 (DExH-box helicase 9)
- Ifih1 (interferon induced with helicase C domain 1)
- Mavs (mitochondrial antiviral signaling protein)
- Mul1 (mitochondrial ubiquitin ligase activator of NFKB 1)
- Npm1 (nucleophosmin 1)
- Oas1a (2'-5' oligoadenylate synthetase 1A)
- Oas1c (2'-5' oligoadenylate synthetase 1C)
- Oas1d (2'-5' oligoadenylate synthetase 1D)
- Oas1e (2'-5' oligoadenylate synthetase 1E)
- Oas1f (2'-5' oligoadenylate synthetase 1F)
- Oas1h (2'-5' oligoadenylate synthetase 1H)
- Oas3 (2'-5' oligoadenylate synthetase 3)
- Pqbp1 (polyglutamine binding protein 1)
- Raet1a (retinoic acid early transcript 1, alpha)
- Raet1b (retinoic acid early transcript beta)
- Raet1c (retinoic acid early transcript gamma)
- Rigi (RNA sensor RIG-I)
- Sting1 (stimulator of interferon response cGAMP interactor 1)
- Tlr3 (toll-like receptor 3)
- Zc3hav1 (zinc finger CCCH type, antiviral 1)
- Zcchc3 (zinc finger, CCHC domain containing 3)

GO term: cellular response to dsRNA
Any process that results in a change in state or activity of a cell (in terms of movement, secretion, enzyme production, gene expression, etc.) as a result of a double-stranded RNA stimulus.
Identifier: GO:0071359
Synonyms: cellular response to double-stranded RNA
Parent terms: is a response to dsRNA; is a cellular response to nitrogen compound
Child terms with annotated genes: regulation of eIF2 alpha phosphorylation by dsRNA (1); cellular response to exogenous dsRNA (22)
